Organism: Homo sapiens
Source: Harmonizome
Phenotype-causing gene mutations of human phenotypes from disease knowledgebases

## joint swelling onset late infancy
Genes: MED12

## abnormality of the phalanges of the 4th finger
Abnormality of the phalanges of the 4th (ring) finger. (Human Phenotype Ontology, HP_0009172)
Genes: COL2A1

## congenital strabismus
Genes: SALL4

## posterior vertebral hypoplasia
Genes: COL11A1

## high nonceruloplasmin-bound serum copper
An increased concentration of non ceruloplasmin bound copper in the blood. (Human Phenotype Ontology, HP_0010838)
Genes: ATP7B

## increased serum beta-hexosaminidase
This enzyme removes a beta-1,4-linked N-acetylhexosamine residue from the GM2 ganglioside. (Human Phenotype Ontology, HP_0003333)
Genes: GNPTAB, GNPTG

## chin with h-shaped crease
H-shaped crease in the fat pad of the chin. (Human Phenotype Ontology, HP_0011824)
Genes: MYH3

## glutathione synthetase deficiency
Genes: GSS

## absent glenoid fossa
Lack of development of the glenoid fossa, also known as the glenoid cavity, which is the articular surface of the scapula that articulates with the head of the humerus. (Human Phenotype Ontology, HP_0006591)
Genes: ORC1

## mitral valve calcification
Abnormal calcification of the mitral valve. (Human Phenotype Ontology, HP_0004382)
Genes: FBN1, GBA1, HGD

## enlarged epiphyses of the phalanges of the hand
Abnormally large size of the epiphyses of the phalanges of the fingers with respect to age-dependent norms. (Human Phenotype Ontology, HP_0010231)
Genes: GDF5

## linear arrays of macular hyperkeratoses in flexural areas
Genes: POMP

## oculomotor nerve palsy
Reduced ability to control the movement of the eye associated with damage to the third cranial nerve (the oculomotor nerve). (Human Phenotype Ontology, HP_0012246)
Genes: TRPV4

## bifid distal phalanx of the thumb
Partial duplication of the distal phalanx of the thumb. Depending on the severity, the appearance on x-ray can vary from a notched phalanx (the duplicated bone is almost completely fused with the phalanx) to a partially fused appearance of the two bones. (Human Phenotype Ontology, HP_0009611)
Genes: CANT1, KIF7

## superior pectus carinatum
Pectus carinatum affecting primarily the superior part of the sternum. (Human Phenotype Ontology, HP_0000917)
Genes: NF1, PTPN11

## broad distal hallux
Genes: FGFR2

## impaired thrombin-induced platelet aggregation
Abnormal response to thrombin or thrombin mimetics as manifested by reduced or lacking aggregation of platelets upon addition of thrombin (or thrombin mimetics). (Human Phenotype Ontology, HP_0011872)
Genes: NBEAL2

## diabetic ketoacidosis
OMIM mapping confirmed by DO. [SN]. (Human Disease Ontology, DOID_1837)
Genes: INSR

## erythroid hypoplasia
Decreased count of erythroid precursor cells, that is, erythroid lineage cells in the bone marrow. (Human Phenotype Ontology, HP_0012133)
Genes: G6PC3, RPL35A, RPS14, RPS17

## thymic hormone decreased
Genes: ERCC8

## recurrent mycobacterium avium complex infections
Increased susceptibility to mycobacterial avium complex infections, as manifested by recurrent episodes of mycobacterial infection. (Human Phenotype Ontology, HP_0011275)
Genes: GATA2, IKBKG

## triangular epiphysis of the proximal phalanx of the 3rd finger
A triangular appearance of the epiphysis of the proximal phalanx of the 3rd finger of the hand. This epiphysis is located at the proximal end of the phalanx and is normally nearly flat. (Human Phenotype Ontology, HP_0009356)
Genes: GDF5

## short 4th finger
Hypoplasia (congenital reduction in size) of the fourth finger, also known as the ring finger. (Human Phenotype Ontology, HP_0009280)
Genes: COL2A1

## multiple epiphyseal dysplasia
An osteochondrodysplasia that has_material_basis_in defective cartilage mineralization into bone which results_in irregular ossification centers of the located_in hip or located_in knee. The disease has_symptom fatigue, has_symptom joint pain. (Human Disease Ontology, DOID_12721)
Genes: COL9A1, EIF2AK3, MATN3, PHYH, SLC26A2

## unilateral chest hypoplasia
Genes: MBTPS2

## sparse body hair
Sparseness of the body hair. (Human Phenotype Ontology, HP_0002231)
Genes: HR, KRT85, TP63, WNT10A

## premature calcification of mitral annulus
Mitral annular calcification (MAC) results from progressive calcium deposition along and beneath the mitral valve annulus . MAC is a common degenerative process involving the fibrous annulus of the mitral valve, and is generally an incidental finding associated with aging. This term applies if MAC occurs at a substantially younger age than usual. (Human Phenotype Ontology, HP_0005136)
Genes: FBN1

## familial predisposition
Genes: BMP4, DICER1

## doll-like facies
A characteristic facial appearance with a round facial form, full cheeks, a short nose, and a relatively small chin. (Human Phenotype Ontology, HP_0000295)
Genes: G6PC1, RNASET2, SLC37A4

## rarefaction of retinal pigmentation
Genes: FLNB


Collection: HPO Gene-Disease Associations
